Organism: Homo sapiens
Source: miEAA, GO Annotations indirect mature

microRNAs (97):
- hsa-miR-4768-3p
- hsa-miR-520h
- hsa-miR-4278
- hsa-miR-1245a
- hsa-miR-4786-5p
- hsa-miR-608
- hsa-miR-136-5p
- hsa-miR-6840-3p
- hsa-miR-3974
- hsa-miR-17-3p
- hsa-miR-1293
- hsa-miR-221-5p
- hsa-miR-4794
- hsa-miR-2909
- hsa-miR-6764-5p
- hsa-miR-4433a-3p
- hsa-miR-4762-5p
- hsa-miR-433-5p
- hsa-miR-3158-5p
- hsa-miR-8062
- hsa-miR-1914-3p
- hsa-miR-6824-5p
- hsa-miR-6807-5p
- hsa-miR-29b-3p
- hsa-miR-4738-3p
- hsa-miR-7977
- hsa-miR-6846-5p
- hsa-miR-4715-3p
- hsa-miR-766-3p
- hsa-miR-423-5p
- hsa-miR-4726-3p
- hsa-miR-767-5p
- hsa-miR-29a-3p
- hsa-miR-1226-5p
- hsa-miR-3938
- hsa-miR-1205
- hsa-miR-1184
- hsa-miR-508-5p
- hsa-miR-7161-3p
- hsa-miR-6834-5p
- hsa-miR-1915-3p
- hsa-miR-135a-3p
- hsa-miR-4683
- hsa-miR-331-5p
- hsa-miR-5194
- hsa-miR-4793-5p
- hsa-miR-29c-3p
- hsa-miR-103a-3p
- hsa-miR-128-3p
- hsa-miR-27a-5p
- hsa-miR-3155b
- hsa-miR-6512-3p
- hsa-miR-6888-5p
- hsa-miR-6782-5p
- hsa-miR-6789-5p
- hsa-miR-6848-5p
- hsa-miR-6720-5p
- hsa-miR-27a-3p
- hsa-miR-4793-3p
- hsa-miR-7703
- hsa-miR-6840-5p
- hsa-miR-3064-3p
- hsa-miR-185-5p
- hsa-miR-3609
- hsa-miR-3156-5p
- hsa-miR-3681-3p
- hsa-miR-17-5p
- hsa-miR-664a-5p
- hsa-miR-107
- hsa-miR-8079
- hsa-miR-4651
- hsa-miR-6734-5p
- hsa-miR-548ah-5p
- hsa-miR-27b-3p
- hsa-miR-597-5p
- hsa-miR-6738-5p
- hsa-miR-100-5p
- hsa-miR-3065-3p
- hsa-miR-6805-5p
- hsa-miR-4678
- hsa-miR-484
- hsa-miR-1197
- hsa-miR-935
- hsa-miR-6502-3p
- hsa-miR-216a-3p
- hsa-miR-3973
- hsa-miR-4483
- hsa-miR-4252
- hsa-miR-99a-5p
- hsa-miR-3155a
- hsa-miR-8073
- hsa-miR-3184-5p
- hsa-miR-6890-3p
- hsa-miR-6849-3p
- hsa-miR-6716-3p
- hsa-miR-3679-3p
- hsa-miR-520g-3p

microRNA set: phosphodiesterase I activity (GO:0004528)
